Transcription factor: EEA1 (early endosome antigen 1)
Species: Homo sapiens
Database: ChEA3 tissue library, lymphatic
Content: genes co-expressed with the factor in samples of this tissue

Co-expressed genes (300):
GOLGA4, KTN1, FNDC3B, QKI, GALNT1, MAN1A2, RDX, ITGB1, BMPR2, QSER1, CAMSAP2, TRIP11, HSD3B1, EXOC6B, POSTN, TJP1, VGLL3, DDAH1, FER, MAP1B, ITGAV, RASAL2, CXADR, EPAS1, SLK,
PDLIM5, ACER3, GAS2L3, TTC7B, AL109923.1, ZFHX4, DST, UGGT2, KIF5B, RSPRY1, TMTC3, NHSL2, TNFRSF21, SULT1E1, PICALM, CALU, SUSD1, LPP, AC023283.1, PRRG1, TRAM1, MBNL2, TBX18, DAB2, RP11-56H7.2,
ASAP1, RAI14, NHSL1, ARHGAP21, SGIP1, CLOCK, ANO6, SEPTIN11, PTK2, ROCK2, CRYBG3, MAP4K3, ITSN1, ARHGAP29, MCFD2, SH3D19, MANSC1, GOLIM4, BNC2, ASAP2, MKRN5P, DIAPH2, VKORC1L1, RP4-593M8.1, PSCA,
CDC42BPA, FGF13, PIK3C2A, ADAM3B, IPO7, ADAM9, ACER2, DNAJC13, PCDHB13, FIGLA, PAWR, PPP2R3A, DNAJC3, SLC12A2, USP25, TWSG1, STRN, ANKRD50, PPARG, AFAP1, MAP7D3, CRIM1, PTPN21, RASSF8, ADGRL4,
USO1, PLEKHA5, RUFY2, SESTD1, CPD, TGFBR2, CCNYL1, RAPGEF2, DCBLD1, SLC35F5, FEZ2, PPP6R3, ASPH, COL10A1, GNG12, ATF6, SEL1L, CDKL5, LIPG, SCHIP1, GTF2A1, SLC24A1, SLC30A1, LOX, ITGA2,
TINAGL1, MAGI3, ERLIN2, ITGA6, PCDHB14, WWTR1, NFIB, YPEL2, NLN, NTAN1P3, ATP8B1, PRSS23, DNAJB4, STS, YES1, PCDHGA2, CLCC1, GOLGB1, PARD3B, ABI3BP, GREB1L, RBFOX2, SORBS2, PRDX3P4, DLG1,
PKN2, SPAG9, BPNT2, RP11-415D17.1, SP6, ZFYVE9, ARHGEF12, ZMAT3, BMP4, HHIP, ERG, RP11-466H18.1, AKT3, CLDN11, THBS2, PLEKHA8, INKA2, ARFGEF1, CACUL1, FGF14, MET, PLCB1, ZFPM2, NAA15, ANKS1A,
FGF2, RIN2, NLGN4Y, ZNF702P, B4GALT5, SEC24D, WWC2, DENND4C, P3H4, ARSJ, CLIP1, FBN1, ZFYVE16, LRP6, UACA, GFPT1, RBMS2, RP11-717K11.2, TMEM65, FAM114A1, AWAT2, NF1, MYO1D, RP11-15J10.8, LARP4,
CDH5, BTBD7, MPDZ, TTC3, GXYLT1, MARCKS, RYK, AL050303.11, CCDC102B, ARSB, JCAD, PCDHGA9, SANBR, SLC26A2, OR7E62P, EIF2AP4, RPL36AP41, NIPAL1, ADAM10, COL12A1, RUNX1T1, EDN1, FLRT2, FDX1P1, LCA5,
TBC1D30, AFDN, CPEB4, RP11-143H17.1, DAG1, CAV2, PRKAR2A, ATL3, ATP6V1G3, RPL6P27, PRDM5, UTP20, CDC27, ABBA01000934.1, COL8A1, HTR1B, AL138706.1, PTPN14, AK5, FUT9, SCD5, TRIM33, BCAR1P2, PALM2AKAP2, ENKUR,
AMMECR1LP1, DPRX, LAMP3, IGF2BP2, IGKV3OR22-2, C8orf48, CACNG6, NBEAL1, ADGRF4, COLEC10, INHBA, UBR3, RP11-777B9.5, LIMS1, ELAPOR2, ATRN, MINDY2, PCDHGA4, GNAQ, RPL5P16, CD2AP, TBX1, STX12, HOOK3, TMEM87B,
ST6GAL2, HOXB8, PUM3, FKBP14, FGD6, VCAN, SYTL4, KATNBL1P5, NCKAP1, CHD9, CAV1, EIF2AK4, SLC25A24, ZNF695, TMTC2, PCDHGB7, PBRM1, GLCE, SLC30A3, AHCTF1, MATN3, MYOF, MTCO3P2, EHD2, ZFR
